# PMC5955399-oncotarget-09-23274-s009.xlsx-glucose up-NGF-TRKA Signalling Pubmed P 5 9E-13 NTRK1

Organism: Homo sapiens
Source: Enrichr library Rummagene kinases
Set type: gene sets mined from supplementary tables of open-access papers
Resource: https://rummagene.com/

Genes (31):
- ADNP (activity dependent neuroprotector homeobox)
- AKAP1 (A-kinase anchoring protein 1)
- ALDOA (aldolase, fructose-bisphosphate A)
- CPD (carboxypeptidase D)
- CSNK2A1 (casein kinase 2 alpha 1)
- CSNK2A3 (casein kinase 2 alpha 3)
- CTNNB1 (catenin beta 1)
- ENO2 (enolase 2)
- EPHA2 (EPH receptor A2)
- ERO1A (endoplasmic reticulum oxidoreductase 1 alpha)
- GLG1 (golgi glycoprotein 1)
- GOLIM4 (golgi integral membrane protein 4)
- GPI (glucose-6-phosphate isomerase)
- HUWE1 (HECT, UBA and WWE domain containing E3 ubiquitin protein ligase 1)
- ITGAV (integrin subunit alpha V)
- KHSRP (KH-type splicing regulatory protein)
- LDHA (lactate dehydrogenase A)
- MSI2 (musashi RNA binding protein 2)
- MYH9 (myosin heavy chain 9)
- PGAM1 (phosphoglycerate mutase 1)
- PGAM4 (phosphoglycerate mutase family member 4)
- PGK1 (phosphoglycerate kinase 1)
- PKM (pyruvate kinase M1/2)
- PLCG1 (phospholipase C gamma 1)
- PNPLA6 (patatin like domain 6, lysophospholipase)
- PPP4R1 (protein phosphatase 4 regulatory subunit 1)
- PSPC1 (paraspeckle component 1)
- RPS3A (ribosomal protein S3A)
- SMARCA4 (SWI/SNF related BAF chromatin remodeling complex subunit ATPase 4)
- STAT3 (signal transducer and activator of transcription 3)
- TPI1 (triosephosphate isomerase 1)

Study: PMC5955399
